Relations of Homo sapiens HACD1 in curated interaction databases, through Pathway Commons

HACD1 interacts with ATP2A2 (IntAct/BioGRID) [PMID 28330616]; ATP2B1 (IntAct/BioGRID) [PMID 28330616]; CORO1C (IntAct/BioGRID) [PMID 28330616]; CPLX4 (IntAct/BioGRID) [PMID 32296183]; CSE1L (IntAct/BioGRID) [PMID 28330616]; EDEM2 (IntAct/BioGRID) [PMID 28514442, 33961781]; GNB1 (IntAct/BioGRID) [PMID 28330616]; IL10RA (IntAct/BioGRID) [PMID 32296183]; LMNA (BioGRID) [PMID 24623722]; MYO1B (IntAct/BioGRID) [PMID 28330616]; PHB1 (IntAct/BioGRID) [PMID 28330616]; PHB2 (IntAct/BioGRID) [PMID 28330616]; RNF170 (IntAct/BioGRID) [PMID 32296183]; RPN1 (IntAct/BioGRID) [PMID 28330616]; RPN2 (IntAct/BioGRID) [PMID 28330616]; SEMG1 (IntAct/BioGRID) [PMID 26186194, 28514442, 33961781]; SEMG2 (IntAct/BioGRID) [PMID 26186194, 28514442, 33961781]; SLC15A1 (IntAct/BioGRID) [PMID 28514442, 33961781]; SLC22A4 (BioGRID) [PMID 33961781]; TECR (IntAct/BioGRID) [PMID 32296183]; TMEM106C (IntAct/BioGRID) [PMID 32296183]; TPM4 (IntAct/BioGRID) [PMID 28330616]; UBC (BioGRID) [PMID 28190767]; XPO1 (IntAct/BioGRID) [PMID 28330616].